# NAB2

Organism: Homo sapiens
Source: miEAA, NPInter mature

microRNAs (6):
- hsa-miR-377-3p
- hsa-miR-613
- hsa-miR-365a-3p
- hsa-miR-384
- hsa-miR-365b-3p
- hsa-miR-342-3p
